PD180522
Homo sapiens, Probes & Drugs

Targets (15):
- TUBB3 (tubulin beta 3 class III): biochemical pActivity 5.11
- TUBB2B (tubulin beta 2B class IIb): biochemical pActivity 5.64
- TUBB4B (tubulin beta 4B class IVb): biochemical pActivity 5.11
- TUBA1B (tubulin alpha 1b): biochemical pActivity 5.11
- TUBB6 (tubulin beta 6 class V): biochemical pActivity 5.11
- TUBB8 (tubulin beta 8 class VIII): biochemical pActivity 5.11
- TUBB1 (tubulin beta 1 class VI): biochemical pActivity 5.11
- TUBA3E (tubulin alpha 3e): biochemical pActivity 5.11
- TUBB4A (tubulin beta 4A class IVa): biochemical pActivity 5.11
- TUBB2A (tubulin beta 2A class IIa): biochemical pActivity 5.11
- TUBA3C (tubulin alpha 3c): biochemical pActivity 5.11
- TUBA4A (tubulin alpha 4a): biochemical pActivity 5.11
- TUBA1A (tubulin alpha 1a): biochemical pActivity 5.11
- TUBA1C (tubulin alpha 1c): biochemical pActivity 5.11
- TUBB (tubulin beta class I): biochemical pActivity 5.11
